Compound: N-Ethyltryptamine (hemifumarate)
Species: Homo sapiens
Database: Probes & Drugs

Targets (4):
- SLC6A4 (solute carrier family 6 member 4): biochemical pActivity 7.73
- HTR2A (5-hydroxytryptamine receptor 2A): cellular pActivity 7.42
- SLC6A2 (solute carrier family 6 member 2): biochemical pActivity 5.41
- SLC6A3 (solute carrier family 6 member 3): biochemical pActivity 5.18
